microRNA set: regulation of calcium ion transmembrane transport via high voltage-gated calcium channel (GO:1902514)
Species: Mus musculus
Database: miEAA, GO Annotations indirect mature

microRNAs (9):
- mmu-miR-145a-5p
- mmu-miR-146a-3p
- mmu-miR-146a-5p
- mmu-miR-17-5p
- mmu-miR-1a-3p
- mmu-miR-24-3p
- mmu-miR-301b-3p
- mmu-miR-30e-5p
- mmu-miR-7b-5p
